deoxyhypusine monooxygenase activity
Gallus gallus, Gene Ontology annotations

Catalysis of the reaction: protein N6-(4-aminobutyl)-L-lysine + donor-H2 + O2 = protein N6-((R)-4-amino-2-hydroxybutyl)-L-lysine + acceptor + H2O.

Identifier: GO:0019135
Synonyms: deoxyhypusine hydroxylase activity
Parent terms: is a monooxygenase activity; is a oxidoreductase activity, acting on paired donors, with incorporation or reduction of molecular oxygen; is a catalytic activity, acting on a protein
Aspect: molecular function
Evidence codes: IBA biological aspect of ancestor; IEA electronic annotation; ISS sequence or structural similarity

Genes annotated directly (1):
- DOHH (deoxyhypusine hydroxylase/monooxygenase): enables, IEA; ISS; IBA
